# self-limited epilepsy with centrotemporal spikes

Organism: Homo sapiens
Source: GenCC gene-disease validity submissions

Genes (3):
- GRIN2A (glutamate ionotropic receptor NMDA type subunit 2A): supportive (autosomal dominant, Orphanet) PMID:23933819
- GABRG2 (gamma-aminobutyric acid type A receptor subunit gamma2): supportive (autosomal dominant, Orphanet) PMID:25726841
- BRWD3 (bromodomain and WD repeat domain containing 3): limited (autosomal dominant, Ambry Genetics)

Identifier: MONDO:0007295
